Transcription factor: ZNF296 (zinc finger protein 296)
Species: Homo sapiens
Database: ChEA3 tissue library, circulatory
Content: genes co-expressed with the factor in samples of this tissue

Co-expressed genes (300):
AMH, DDN, OGFR, PRR22, NEURL3, DHX37, ZNF777, TRMT61A, PDCD2L, NOC4L, CLASRP, RNPS1, ENDOU, ATXN7L2, GET4, YRDC, CDC42EP1, ZC3H3, RP11-55J15.2, AOC2, GNG3, SLC25A28, CLDN6, RNF114, UBE2J2,
GUCA1B, GMEB2, GALR2, ZNF408, FAM209A, DDX31, PUS1, PES1, RRP1, NLRP9, REM2, ADPRS, ZNF598, NFKBIB, NOP2, NOC2L, AMIGO3, AC068134.10, SLC5A11, DDX51, UTP4, PTBP1, TRIM14, NHLH1, SURF6,
ARTN, PHC2, PISD, DNAJC11, RELB, KPTN, DDX28, RP11-2C24.5, SART1, SP6, MYBBP1A, ARHGAP39, HLA-DOB, FAM110A, EPHA2, AIMP2, HOXB9, VPS4A, NSUN2, DKC1, FBXO6, USP36, PATL1, RRP9, FOSL1,
TMIE, SMTNL1, TWNK, ZNF335, SRMS, UBIAD1, UNC5CL, CRTC2, BNIP3P11, CCDC137, GDF15, RP11-88I21.1, CCDC86, SLC8A2, STRN4, NLGN3, ZC3H18, KLF16, CLUH, CMPK2, POLDIP2, SQSTM1, ACR, FAM90A25P, TRIM26,
RSAD2, MRM3, OR7E115P, RCE1, HELZ2, HERC5, PPAN-P2RY11, MC5R, NUDC, MPL, SF1, TMEM222, RELA, ANO7L1, NRL, SAP130, DHDH, ISG15, GPN2, FCF1P2, TEKT1, ADRM1, SLC12A7, KCMF1, USP18,
VPS37C, ZNF628, UBQLN4, SF3B2, STX1A, DOHH, C19orf48P, IRGC, CLN6, CYP27B1, BOP1, UNC93B1, MX1, FAM194C, MIA-RAB4B, IFIT3, PDRG1, FNDC8, SUPT5H, RP11-564D11.3, EMC6, HERC6, SNAPC1, CMTR1, ZNF385A,
SHFL, LY6E, FUT7, CIZ1, ARPC5L, BYSL, IFIT1, OSGIN1, SMYD5, SNAPC4, C19orf47, CAPN15, NOP56, DCLRE1CP1, PNPT1, SGTA, EMC9, FAM24B, AXIN1, IFIH1, SPOUT1, IRF7, TIGD3, OASL, RIGI,
ATP2B3, UTP14A, DUSP9, TRAP1, ZNF316, VARS1, IL17C, ATAD3A, FBXO39, GPATCH1, ETV7, OAS3, PRR35, RNF126, OVGP1, RDH12, NRF1, SMIM23, ZNF593, HSD17B3, PRICKLE3, RHBDD2, CYREN, RRH, PELP1,
RSPH4A, IFI6, RP11-475I24.9, RRP12, RAPGEFL1, ENTR1, SP110, PERM1, TICAM1, YDJC, CCNO, PFN1, NOB1, CEACAM20, PYY2, MTG2, SLC3A2, ZNF787, SYCE2, ATAD3B, KCNK7, EBI3, MRPS2, TTC9B, IFIT5,
ZYX, EBNA1BP2, DNTTIP1, PNO1, CNDP2, ASS1P12, TMEM201, U2AF2, GJB5, CEP104, ATF4, FAM86C1P, OAS2, HUS1B, HPX, DECR2, MRPL38, S100A14, JHY, KTI12, MRPL4, MRGBP, SLX9, SRP68, DASS-161H22.6,
GPATCH3, ZNF696, XPO5, PYY, OR2K2, F12, MAIP1, PA2G4, PLD6, WDR45B, NSFL1C, BRMS1, RP11-250H24.2, EPSTI1, NSUN5, RPUSD1, GNB1L, KCTD5, CACTIN, VWA3A, AATF, WDR5, DPH2, ASB6, RBCK1,
OAS1, RP4-641G12.3, PSCA, PRCC, LY6G6C, RP13-685P2.7, C7orf57, GPR3, LLNLR-304A6.2, HGFAC, TEAD4, DDX54, GPATCH4, FAM86B2, ROPN1L, VARS2, SNX8, SIRT6, RP1-102E24.6, SDF2L1, EPHA8, TMEM11, MCAT, SHISA5, LRSAM1
